Disease: autosomal recessive spinocerebellar ataxia 16
Species: Homo sapiens
Database: Rat Genome Database disease ontology annotations
Description: An autosomal recessive cerebellar ataxia that is characterized by truncal and limb ataxia resulting in gait instability and that has material basis in homozygous or compound heterozygous mutation in the STUB1 gene on chromosome 16p13.
Identifier: DOID:0080029
Synonyms: SCAR16
Parent terms: is a autosomal recessive cerebellar ataxia
Evidence codes: IAGP association of genotype and phenotype; ISS sequence or structural similarity

Genes annotated directly (1):
- STUB1 (STIP1 homology and U-box containing protein 1): IAGP from ClinVar; IAGP from OMIM; IAGP from ClinVar PMID:10330192; 4 more
